Gene list: asip
Organism: Homo sapiens
Source: Harmonizome dataset GeneRIF Biological Term Annotations
Set type: biological term
Association: gene-biological term associations from literature-supported statements describing functions of genes
Measurement: association by literature curation
agouti signaling protein. In mice, the agouti gene encodes a paracrine signaling molecule that causes hair follicle melanocytes to synthesize pheomelanin, a yellow pigment, instead of the black or brown pigment, eumelanin. Pleiotropic effects of constitutive expression of the mouse gene include adult-onset obesity, increased tumor susceptibility, and premature infertility. This gene is highly similar to the mouse gene and encodes a secreted protein that may (1) affect the quality of hair pigmentation, (2) act as a pharmacological antagonist of alpha-melanocyte-stimulating hormone, (3) play a role in neuroendocrine aspects of melanocortin action, and (4) have a functional role in regulating lipid metabolism in adipocytes. [provided by RefSeq, Jul 2008] (NCBI Entrez Gene Database, 434)

Genes (7):
- ASIP (agouti signaling protein)
- DEFB103B (defensin beta 103B)
- MC1R (melanocortin 1 receptor)
- OCA2 (OCA2 melanosomal transmembrane protein)
- TPCN2 (two pore segment channel 2)
- TYR (tyrosinase)
- TYRP1 (tyrosinase related protein 1)
